Transcription factor: ZNF425 (zinc finger protein 425)
Species: Homo sapiens
Database: ChEA3 tissue library, circulatory
Content: genes co-expressed with the factor in samples of this tissue

Co-expressed genes (300):
ANKRD24, UNC93B1, C17orf100, ANO7L1, PPAN-P2RY11, AC005077.14, TSSK5P, BCAN, AOC2, STX1A, PPP1R3F, PLCH2, ZNF319, ZFP41, HPX, SHFL, NLGN3, PYY2, TECTA, RP11-330H6.5, KRTAP5-2, ZNF316, DHX58, ASMTL, RHBDD3,
TTLL11, CYP21A1P, STOML1, WDR25, NCOR2, GAK, SUPT5H, TICAM1, ZNF696, RPTOR, IRF2BP1, KCTD13, RBCK1, CDK20, HGFAC, FAM53A, OLFM5P, CACTIN, LRSAM1, GAPDHP45, CEP170B, AP5Z1, CARD9, GMEB2, HGS,
ADAMTS13, WDR81, PARS2, PML, SHISA5, RP4-740C4.5, MATN1, KIFC3, ZNF385A, NFKBIL1, RP11-45M22.4, MIER2, VPS37D, GARIN1A, NHLH1, SCNN1D, CCDC71, PARP10, HEXIM2, QRICH2, C11orf91, APC2, FRS3, ZNF517, SMG6,
GDF15, METTL25B, PRKXP1, ELL, OSBPL5, SLC5A11, ZNFX1, CCDC154, PFN1P6, SLC25A28, CCDC183, ETV7, IRF7, OGFR, GRINA, SUPT6H, KATNIP, TBC1D3P5, SQSTM1, FAM86MP, TSSK6, UNC5CL, NPHP4, AP3D1, REM2,
ZNF653, CACNA2D4, CDC42EP1, TRIP6, FAM194C, CBARP, IL4I1, ARHGAP39, AKAP17A, FBRS, FAM86B1, CMTR1, DRICH1, KLHL26, GDF1, MAP3K10, CFAP410, PHC1P1, KLHL29, FARSA, RP11-694I15.7, ALOX12, CEL, RAPGEFL1, CLASRP,
LY6E, CACNG6, USP36, SNAPC4, HELZ2, RNF31, ZNF777, ZNF324, EMC6, KIF28P, TADA2B, HSD17B1P1, GOLGA8K, NR1D1, GOLGA8H, RP11-216L13.17, RP11-927P21.7, ATP13A1, LOXL2, TG, ERN1, RP11-1212A22.1, RP1-102E24.6, ZNF837, HSD17B1,
DMPK, SRMS, RUSF1, TBKBP1, ZC3H3, KIF7, PDLIM4, ARTN, RHBDL1, VPS9D1, PISD, AC068134.10, SUMO2P17, ARL8A, TSSC4, MAPK7, RASSF1, SPATA25, AMIGO3, TFE3, TMEM115, TEKTIP1, ZNF783, CEP164, ISG15,
PYY, EVI5L, UFSP1, SMTNL1, ZYX, SIRT4, ZNF628, HPS1, UBQLNL, SLC8A2, EVC2, ABC13-47488600E17.1, ATP2B3, FOXO3B, VWA3A, ZFPM1, CLDN6, ATP5MF-PTCD1, ZDHHC11, CACNB1, SBNO2, RP11-250H24.2, RUSC2, KDM4B, GNG3,
NAPA, NHLRC1, KCTD5, RP11-793I11.1, ZNF205, GAPDHS, ZGLP1, TMCC2, SIRT6, LRRC71, AC004754.3, TMCO4, AMOTL2, RP11-434D2.10, MC5R, TECPR2, ACR, ABCD1, FLYWCH1, TEKT1, INCA1, HSD3B2, PLEKHM2, AC009237.8, SOX30,
HAGHL, CMPK2, ZNF213, SURF6, YAE1, PRICKLE3, GPN2, EPHA2, TPRN, SERPINE1, REXO4, STX5, BRPF3, CAPN15, ZNF574, UBE2L6, INPP5J, MIB2, ZBTB42, P4HB, CPLANE2, LRRC3C, THAP8, GJB5, GJD3,
AC112497.1, DAGLA, IQCE, ABHD8, RSAD2, IRF9, GAL3ST2, SOX15, RP11-476C8.2, OASL, FBXO39, OR7E115P, LBX2, UCN, R3HDM4, DNAJB2, KCND1, PKD1P6, GPSM1, PCSK4, NLRP9, FUT7, MADCAM1, FHL3, FAM90A1,
POU4F3, NAIF1, ZNF324B, ANKFY1, PPP1R37, GTF2F1, CLDN15, RP11-599B13.6, CHKB-CPT1B, GJB4, UBE2O, IFIT3, OSGIN1, TWNK, CTD-2521M24.13, HCG9P5, SGTA, JADE2, DDX31, HIRA, HSD17B3, PHRF1, SLC9A5, IFIT1, RP11-178C3.8
